Compound: Kinome_127
Species: Homo sapiens
Database: DSigDB
Evidence: kinase inhibitor profiling, Roche panel

Targets (2):
- CDC7 (cell division cycle 7): Ki 1.0 nM
- CLK4 (CDC like kinase 4): Ki 5.01187 nM
